# Autosomal Sideroblastic Anemia

Organism: Homo sapiens
Source: Rat Genome Database disease ontology annotations
Evidence codes: IAGP association of genotype and phenotype

Genes annotated directly (1):
- ARSA (arylsulfatase A): IAGP from ClinVar PMID:25741868

Identifier: DOID:9007448
Synonyms: AUTOSOMAL RECESSIVE SIDEROBLASTIC ANEMIA; Sideroblastic anemia, autosomal recessive inheritance
Parent terms: is a sideroblastic anemia
